# Positive Regulation of Leukocyte Proliferation (GO:0070665)

Organism: Homo sapiens
Source: Enrichr library GO Biological Process 2026
Set type: genes annotated to a Gene Ontology biological process
Resource: http://www.geneontology.org/

Genes (22):
BST2, CSF1, CSF1R, CSF2, CSF2RA, CSF2RB, IL12A, IL12B, IL2, IL2RA, IL2RB, IL2RG, IL34, IL5RA, JAK2, LYN, MAPK1, MAPK3, NMB, NMBR, OCSTAMP, PTK2
